glycosylphosphatidylinositol-mannosyltransferase II complex
Saccharomyces cerevisiae S288C, Gene Ontology annotations

A protein complex that is involved in the transfer of the second mannose to the glycosylphosphatidylinositol (GPI) during GPI precursor assembly. In yeast S. cerevisiae this complex consists of GPI18p and PGA1p.

Identifier: GO:0120097
Parent terms: is a mannosyltransferase complex; is a endoplasmic reticulum protein-containing complex
Aspect: cellular component
Evidence codes: IPI physical interaction

Genes annotated directly (2):
- GPI18 (GPI-anchor transamidase GPI18): part of, IPI PMID:17615295
- PGA1 (Pga1p): part of, IPI PMID:17615295
